Compounds and their targets, Probes & Drugs
Organism: Homo sapiens

PD146262: BCL2L2 (biochemical pActivity 4.67); BCL2 (biochemical pActivity 4.85); BAD (biochemical pActivity 5.28)
PD146936: BCL2L2 (biochemical pActivity 5.16); BCL2 (biochemical pActivity 5.71)
JS6: BCL3 (inhibitor; biochemical pActivity 7.34; cellular pActivity 6.74)
BMS-986458: BCL6 (binding agent)
TP-021: BCL6 (binding agent, inhibitor; biochemical pActivity 6.57; cellular pActivity 6.14); BCOR (biochemical pActivity 7.0; cellular pActivity 6.14)
FX1: BCL6 (binding agent; biochemical pActivity 5.15)
BCL6 PROTAC 15: BCL6 (binding agent; biochemical pActivity 6.92; cellular pActivity 6.92)
BCL6 PROTAC A19: BCL6 (binding agent; biochemical pActivity 7.89)
OICR-12694: BCL6 (binding agent; biochemical pActivity 8.3; cellular pActivity 7.05); NCOR2 (biochemical pActivity 8.23)
FX1: BCL6 (biochemical pActivity 5.16; cellular pActivity 5.1)
PD237988: BCL6 (biochemical pActivity 5.46)
BCL6-IN-5: BCL6 (biochemical pActivity 5.72)
CCT368682: BCL6 (biochemical pActivity 6.12); NCOR2 (cellular pActivity 4.52)
PD238413: BCL6 (biochemical pActivity 6.19); NCOR2 (cellular pActivity 4.89)
BCL6-IN-7: BCL6 (biochemical pActivity 6.32; cellular pActivity 5.57)
PD238513: BCL6 (biochemical pActivity 6.4)
BCL6-IN-6: BCL6 (biochemical pActivity 6.43; cellular pActivity 6.38); NCOR2 (biochemical pActivity 6.33)
PD238415: BCL6 (biochemical pActivity 6.48)
PD238511: BCL6 (biochemical pActivity 6.51)
PD238509: BCL6 (biochemical pActivity 6.62; cellular pActivity 6.56)
PD238696: BCL6 (biochemical pActivity 6.7)
PD238514: BCL6 (biochemical pActivity 6.89)
PD238412: BCL6 (biochemical pActivity 7.01)
BCL6-IN-4: BCL6 (biochemical pActivity 7.01); NCOR2 (cellular pActivity 6.22)
CCT369900: BCL6 (biochemical pActivity 7.07; cellular pActivity 7.1)
CCT373566: BCL6 (biochemical pActivity 8.66; cellular pActivity 9.07)
PD135295: BCL6 (covalent)
PD135502: BCL6 (covalent)
PD135503: BCL6 (covalent)
PD135504: BCL6 (covalent)
PD135505: BCL6 (covalent; biochemical pActivity 6.6; cellular pActivity 6.6)
TMX-2164: BCL6 (covalent; biochemical pActivity 6.82; cellular pActivity 6.82)
CCT374705: BCL6 (inhibitor; biochemical pActivity 8.22); NCOR2 (cellular pActivity 7.66)
UNII-999KY5ZIGB: BCL9 (biochemical pActivity 4.96); CTNNB1 (biochemical pActivity 4.96)
CARNOSIC ACID: BCL9 (biochemical pActivity 5.48); CTNNB1 (biochemical pActivity 5.48)
PD085589: BCL9 (biochemical pActivity 5.68); CTNNB1 (biochemical pActivity 5.68)
ZW4864 free base: BCL9 (biochemical pActivity 5.99); CTNNB1 (biochemical pActivity 5.99)
compound 41 [PMID: 36630177]: BCL9 (biochemical pActivity 6.14; cellular pActivity 5.69); CTNNB1 (biochemical pActivity 6.14; cellular pActivity 5.69)
PD039966: BCL9 (biochemical pActivity 6.33; cellular pActivity 4.6); CTNNB1 (biochemical pActivity 6.33; cellular pActivity 4.6)
PMID25656651-Compound-20a: BCR/ABL FUSION (biochemical pActivity 6.22); ABL1 (cellular pActivity 5.15); BCR (cellular pActivity 5.15)
